Organism: Homo sapiens
Source: MSigDB 2026.2.Hs, GO biological process

Members (8):
STAT1, OSR1, WT1, PDGFRB, MYC, SHH, EGR1, BMP7

Set: GOBP_CELL_PROLIFERATION_INVOLVED_IN_METANEPHROS_DEVELOPMENT
cell proliferation involved in metanephros development
Exact source: GO:0072203
